GAD Gene-Disease Associations
Organism: Homo sapiens
Source: Harmonizome
Gene-disease associations curated from genetic association studies

## reduced trans-activation impaired sperm production and male infertility
disease cluster belonging to disease group other (Genetic Association Database)
Genes: AR

## cervical neoplasm; hypersensitivity; uterine cervical neoplasms
disease cluster belonging to disease group cancer (Genetic Association Database)
Genes: MICA

## high interleukin-1 beta plasma levels
disease cluster belonging to disease group immune (Genetic Association Database)
Genes: IL1A

## basal metabolism
disease cluster belonging to disease group metabolic (Genetic Association Database)
Genes: SLC6A4

## cardiotoxicity, anthracycline-induced
disease cluster belonging to disease group cardiovascular (Genetic Association Database)
Genes: ABCC1, ABCC2, CYBA

## brain ischemia; ischemic attack, transient; stroke
disease cluster belonging to disease group cardiovascular (Genetic Association Database)
Genes: FGG

## aids-related opportunistic infections; hiv infections; [x]human immunodeficiency virus disease
disease cluster belonging to disease group infection (Genetic Association Database)
Genes: TLR4

## cardiac growth
disease cluster belonging to disease group cardiovascular (Genetic Association Database)
Genes: PPARA

## atrial fibrillation; coronary disease; postoperative complications
disease cluster belonging to disease group cardiovascular (Genetic Association Database)
Genes: HSPA1L

## communicable diseases; disease susceptibility; sepsis; systemic infection
disease cluster belonging to disease group unknown (Genetic Association Database)
Genes: F5

## blepharophimosis; blepharoptosis; pof - premature ovarian failure; primary ovarian insufficiency; syndrome
disease cluster belonging to disease group unknown (Genetic Association Database)
Genes: FOXL2

## dermatomyositis; lupus erythematosus, cutaneous
disease cluster belonging to disease group immune (Genetic Association Database)
Genes: MBL2

## aneurysm, dissecting; aortic aneurysm, thoracic; hypertension
disease cluster belonging to disease group cardiovascular (Genetic Association Database)
Genes: AGT, GPX1, HSPA8, THBS2, TNF

## diabetes complications; diabetes mellitus; hyperlipoproteinemia type iv
disease cluster belonging to disease group unknown (Genetic Association Database)
Genes: LPL

## homocysteine, folate and vitamin b12 levels
disease cluster belonging to disease group normalvariation (Genetic Association Database)
Genes: CBS, MTHFR

## atherosclerosis; cardiovascular diseases; ischemia
disease cluster belonging to disease group cardiovascular (Genetic Association Database)
Genes: CYP2C9

## hyperhomocysteinemia; hypertension
disease cluster belonging to disease group metabolic (Genetic Association Database)
Genes: MTHFR

## alzheimer disease; alzheimer's disease; glaucoma, open-angle
disease cluster belonging to disease group neurological (Genetic Association Database)
Genes: APOE

## chronic periodontitis; diabetes complications; diabetes mellitus, type 2
disease cluster belonging to disease group immune (Genetic Association Database)
Genes: IL6

## amitriptyline metabolism
disease cluster belonging to disease group metabolic (Genetic Association Database)
Genes: CYP2C19, CYP2D6

## arrhythmias, cardiac; sudden infant death
disease cluster belonging to disease group cardiovascular (Genetic Association Database)
Genes: SCN5A

## breast cancer risk and prenatal viability
disease cluster belonging to disease group cancer (Genetic Association Database)
Genes: BRCA2

## coronary artery disease. plasma lipoproteins. and longevity
disease cluster belonging to disease group cardiovascular (Genetic Association Database)
Genes: LRP1, SERPINE1

## autoimmune diseases; liver cirrhosis, biliary
disease cluster belonging to disease group immune (Genetic Association Database)
Genes: VDR

## neuroblastoma; substance-related disorders
disease cluster belonging to disease group cancer (Genetic Association Database)
Genes: OPRM1

## insulin sensitivity
disease cluster belonging to disease group metabolic (Genetic Association Database)
Genes: ACE, APOC3, FABP2, IL6, PPP1R3A

## coronary artery disease; coronary restenosis; postoperative complications; thrombosis
disease cluster belonging to disease group cardiovascular (Genetic Association Database)
Genes: MTHFR

## neoplasms, germ cell and embryonal; seminoma; testicular neoplasms
disease cluster belonging to disease group cancer (Genetic Association Database)
Genes: FSHR

## arthritis, reactive; rheumatoid spondylitis; spondylarthritis; spondylitis, ankylosing
disease cluster belonging to disease group immune (Genetic Association Database)
Genes: HLA-B, TNF

## beta thalassemia; beta-thalassemia; iron overload
disease cluster belonging to disease group hematological (Genetic Association Database)
Genes: HFE

